Organism: Mus musculus
Source: Enrichr library MGI Mammalian Phenotype Level 4 2024
Set type: genes associated with a phenotype
Resource: http://www.informatics.jax.org/

Genes (159):
A1cf, Aatf, Actr3, Ap1g1, Ap2m1, Ap2s1, Arfgef2, Arpc3, Atp6v0c, Aurka, B3gnt5, Birc5, Brk1, Capn2, Capn5, Casp8ap2, Ccnk, Ccnt2, Cdc20, Cdc73, Cdca8, Cdh1, Cdk1, CDK11A, Cdk8,
Cdx2, Chchd3, Chd4, Chek1, Ctnna1, Cttn, Dcaf13, Ddx20, Dmap1, Dnajc17, Dsc3, Dtl, Ect2, Eif3b, Eif6, Emg1, Endog, Eomes, Ercc2, Esco2, Evx1, Exoc1, Faf1, Fasn, Fbl,
Fbxo5, Fen1, G2e3, Ganab, Ggn, Gli3, Gmnn, Gnl3, Hmcn1, Hnrnpl, Hsbp1, Ints1, Itgb1, Iws1, Kit, Klf5, Kmt2a, Kmt5a, Lims1, Mapk8ip1, Mcrs1, Med20, Med21, Mmachc, Nasp,
Nop53, Npat, Nup214, Odf2, Orc6, Pcid2, Pcna, Pcsk1, Pcyt1a, Pdcd2, Pes1, Pfn1, Pikfyve, Pla2g3, Plcb3, Plk1, Plrg1, Pnn, Pold2, Polr1a, Polr1b, Polr1d, Pomt2, Ppm1b, Prkra,
Prpf19, Prpf4b, Psmc3, Psmc4, Puf60, Pum1, Racgap1, Rbbp4, Rbbp8, Rbm19, Rfx1, Rgs14, Rmp64, Rnf20, Rnpc3, Rpa1, Rps19, Rpsa, Rrm1, Ruvbl1, Sars1, Sbno1, Sec24d, Sf3b1, Sf3b4,
Skil, Smarca4, Smn1, Snap23, Snapc2, Snrnp200, Spout1, Srsf3, Supt6, Taf8, Tead4, Timm23, Tkt, Tmed10, Tmx2, Top1, Topbp1, Tpm3, Trrap, Ttyh1, Tubg1, Tyr, Ubr3, Ubtf, Urb1,
Uros, Vcp, Wdr36, Wtip, Xab2, Rad51, Zfp335, Zfp407, Zfp830

Gene set: Embryonic Lethality Before Implantation, Complete Penetrance MP:0011094
